Transport
Homo sapiens, Human Protein Atlas

Genes (2007):
AAAS, AAGAB, ABCA1, ABCA10, ABCA12, ABCA2, ABCA3, ABCA4, ABCA5, ABCA6, ABCA7, ABCA8, ABCA9, ABCB1, ABCB10, ABCB11, ABCB4, ABCB5, ABCB6, ABCB7, ABCB8, ABCB9, ABCC1, ABCC10, ABCC11,
ABCC2, ABCC3, ABCC4, ABCC5, ABCC6, ABCC8, ABCC9, ABCD1, ABCD2, ABCD3, ABCD4, ABCG1, ABCG2, ABCG4, ABCG5, ABCG8, ABRA, ACAP1, ACBD5, ACTN4, ADAMTS9, AFM, AFTPH, AGAP1, AGAP2,
AGFG1, AHCTF1, AIFM3, AKAP8, AKIRIN2, AKT1, AKT2, AKTIP, AMN, ANK2, ANKH, ANKRD27, ANKRD50, ANO1, ANO2, ANO3, ANO4, ANO6, ANO7, ANO9, AP1AR, AP1B1, AP1G1, AP1G2, AP1M1,
AP1M2, AP1S1, AP1S2, AP1S3, AP2A1, AP2A2, AP2B1, AP2M1, AP2S1, AP3B1, AP3B2, AP3D1, AP3M1, AP3M2, AP3S1, AP3S2, AP4B1, AP4E1, AP4M1, AP4S1, AP5B1, AP5M1, AP5S1, AP5Z1, APBA1,
APBA2, APBA3, APOA1, APOA2, APOA4, APOA5, APOB, APOBR, APOC1, APOC2, APOC3, APOC4, APOD, APOE, APOF, APOL1, APOL2, APOL3, APOL4, APOL5, APOL6, APOM, APOO, APPBP2, AQP1,
AQP10, AQP11, AQP12A, AQP12B, AQP2, AQP3, AQP4, AQP5, AQP6, AQP7, AQP8, AQP9, ARC, ARCN1, ARF1, ARF3, ARF4, ARF5, ARF6, ARFGAP1, ARFGAP2, ARFGAP3, ARFGEF1, ARFGEF2, ARHGAP33,
ARL17A, ARL17B, ARL3, ARL4C, ARL6, ARL8A, ARL8B, ARRB1, ARRB2, ARV1, ASIC1, ASIC2, ASIC3, ASIC4, ASIC5, ASTN2, ATCAY, ATG10, ATG16L1, ATG16L2, ATG2A, ATG2B, ATG3, ATG4A, ATG4B,
ATG4C, ATG4D, ATG7, ATG9A, ATG9B, ATOX1, ATP10A, ATP10B, ATP10D, ATP11A, ATP11B, ATP11C, ATP12A, ATP13A1, ATP13A2, ATP1A1, ATP1A2, ATP1A3, ATP1A4, ATP1B1, ATP1B2, ATP1B3, ATP2A1, ATP2A2, ATP2A3,
ATP2B1, ATP2B2, ATP2B3, ATP2B4, ATP2C1, ATP2C2, ATP4A, ATP4B, ATP5F1A, ATP5F1B, ATP5F1C, ATP5F1D, ATP5F1E, ATP5MC1, ATP5MC2, ATP5MC3, ATP5ME, ATP5MF, ATP5MG, ATP5MGL, ATP5PB, ATP5PD, ATP5PF, ATP5PO, ATP6AP1,
ATP6V0A1, ATP6V0A2, ATP6V0A4, ATP6V0B, ATP6V0C, ATP6V0D1, ATP6V0D2, ATP6V0E1, ATP6V0E2, ATP6V1A, ATP6V1B1, ATP6V1B2, ATP6V1C1, ATP6V1C2, ATP6V1D, ATP6V1E1, ATP6V1E2, ATP6V1F, ATP6V1G1, ATP6V1G2, ATP6V1G3, ATP6V1H, ATP7A, ATP7B, ATP8A1,
ATP8A2, ATP8B1, ATP8B2, ATP8B3, ATP8B4, ATP9A, ATP9B, AZIN2, BAG6, BAIAP3, BBIP1, BBS1, BBS2, BBS4, BBS5, BBS7, BBS9, BCAP29, BCAP31, BEST1, BEST2, BEST3, BEST4, BET1, BET1L,
BICD2, BICDL1, BLZF1, BNIP1, BSPRY, BTF3, C2CD2L, C2CD5, C2orf69, C5orf63, CACHD1, CACNA1A, CACNA1B, CACNA1C, CACNA1D, CACNA1E, CACNA1F, CACNA1G, CACNA1H, CACNA1I, CACNA1S, CACNA2D1, CACNA2D2, CACNA2D3, CACNA2D4,
CACNB1, CACNB2, CACNB3, CACNB4, CACNG1, CACNG2, CACNG3, CACNG4, CACNG6, CACNG7, CACNG8, CADPS, CADPS2, CALHM1, CALHM2, CALHM3, CALHM4, CALHM5, CALHM6, CAMLG, CASC3, CATSPER1, CATSPER2, CATSPER3, CATSPER4,
CBLIF, CCDC22, CCDC51, CCDC91, CCDC93, CD36, CD63, CDC50A, CDC50B, CDH17, CEP131, CEP290, CEP41, CERT1, CETN2, CETN3, CETP, CFTR, CHCHD4, CHMP1A, CHMP1B, CHMP2A, CHMP2B, CHMP3, CHMP4A,
CHMP4B, CHMP4C, CHMP5, CHMP6, CHMP7, CHP1, CHP2, CHRNA1, CHRNA10, CHRNA2, CHRNA3, CHRNA4, CHRNA5, CHRNA6, CHRNA7, CHRNA9, CHRNB1, CHRNB2, CHRNB3, CHRNB4, CHRND, CHRNE, CHRNG, CHTOP, CIDEC,
CLCA1, CLCA2, CLCA4, CLCC1, CLCN1, CLCN2, CLCN3, CLCN4, CLCN5, CLCN6, CLCN7, CLCNKA, CLCNKB, CLDN10, CLDN15, CLDN16, CLDN17, CLDN4, CLIC1, CLIC2, CLIC3, CLIC4, CLIC5, CLIC6, CLIP1,
CLN3, CLPTM1L, CMTM6, CNGA1, CNGA2, CNGA3, CNGA4, CNGB1, CNGB3, CNIH1, CNIH4, CNNM1, CNNM2, CNNM3, CNNM4, COG1, COG2, COG3, COG5, COG6, COG7, COG8, COMMD1, COMMD3, COMMD9,
COPA, COPB1, COPB2, COPE, COPG1, COPG2, COPZ1, COPZ2, CORO7, COXFA4, CPLANE2, CPLX1, CPLX2, CPLX3, CPLX4, CPT1A, CPT1B, CPT2, CPTP, CRABP1, CRABP2, CRACR2A, CRAT, CREBRF, CROT,
CSE1L, CTNS, CUBN, CUL3, CUX1, CYB561, CYB561A3, CYB561D1, CYB561D2, CYB5A, CYB5B, CYBA, CYBB, CYBRD1, CYC1, CYCS, DAB2, DBI, DBNL, DCTN1, DDX25, DDX39B, DENND1A, DENND1B, DENND2A,
DENND4C, DERL1, DGKD, DHX36, DHX9, DMAC2L, DMBT1, DNAJC13, DNAJC14, DNAJC15, DNAJC19, DNAJC24, DOP1A, DOP1B, DTX3L, DUOXA1, DUOXA2, DYNC1H1, DYNC1I1, DYNC1I2, DYNC1LI1, DYNC1LI2, DYNLL1, DYNLL2, DYNLRB1,
DYNLRB2, DYNLT1, DYNLT2, DYNLT3, ECT2, EFHB, EHBP1, EHD1, EHD3, EIF4A3, EIF4E, EIF4ENIF1, ENOX1, ENOX2, ENTR1, ENY2, EPB41, EPB41L2, EPS15, ERC1, ERGIC1, ERGIC2, ERGIC3, ERO1A, ERO1B,
ESYT1, ESYT2, ESYT3, ETFA, ETFB, ETFDH, EXOC1, EXOC2, EXOC3, EXOC4, EXOC5, EXOC6, EXOC6B, EXOC7, EXOC8, FABP1, FABP12, FABP2, FABP3, FABP4, FABP5, FABP6, FABP7, FABP9, FADS1,
FADS2, FADS3, FCHSD2, FDX1, FDX2, FDXR, FEZ1, FHIP1B, FKBP15, FLVCR1, FLVCR2, FMN2, FMR1, FOLR1, FOLR2, FOXRED1, FRRS1, FUZ, FXN, FXYD1, FXYD2, FXYD3, FXYD4, FXYD5, FXYD6,
FXYD7, FYTTD1, G3BP1, G3BP2, GABARAP, GABARAPL2, GABRA1, GABRA2, GABRA3, GABRA4, GABRA5, GABRA6, GABRB1, GABRB2, GABRB3, GABRD, GABRE, GABRG1, GABRG2, GABRG3, GABRP, GABRQ, GABRR1, GABRR2, GABRR3,
GBF1, GC, GCC2, GET3, GET4, GGA1, GGA2, GGA3, GLE1, GLRA1, GLRA2, GLRA3, GLRB, GLRX, GLRX2, GLTP, GNAI1, GOLGA2, GOLIM4, GOLPH3, GOLT1A, GOLT1B, GOPC, GORASP1, GOSR1,
GOSR2, GOT2, GPHRA, GPHRB, GPIHBP1, GPM6B, GPSM2, GRAMD1A, GRAMD1B, GRAMD1C, GRIA1, GRIA2, GRIA3, GRIA4, GRID1, GRID2, GRIK1, GRIK2, GRIK3, GRIK4, GRIK5, GRIN1, GRIN2A, GRIN2B, GRIN2C,
GRIN2D, GRIN3A, GRIN3B, GRIPAP1, GULP1, HAP1, HBA1, HBA2, HBB, HBD, HBE1, HBG1, HBG2, HBM, HBQ1, HBZ, HCN1, HCN2, HCN3, HCN4, HDLBP, HEATR5B, HEPH, HEPHL1, HERC1,
HFE, HGS, HIGD1A, HIGD2A, HIKESHI, HNRNPA1, HNRNPA1L2, HNRNPA2B1, HOOK1, HOOK2, HOOK3, HPX, HSF1, HTR3A, HTR3B, HTR3C, HTR3D, HTR3E, HVCN1, ICA1, IER3IP1, IFT25, IFT27, IFT56, IGF2BP1,
IGF2BP2, IGF2BP3, IGF2R, IPO11, IPO13, IPO4, IPO5, IPO7, IPO8, IPO9, ITPR1, ITPR2, ITPR3, ITSN1, IWS1, JAGN1, JAKMIP1, KCNA1, KCNA10, KCNA2, KCNA3, KCNA4, KCNA5, KCNA6, KCNA7,
KCNAB1, KCNAB2, KCNAB3, KCNB1, KCNB2, KCNC1, KCNC2, KCNC3, KCNC4, KCND1, KCND2, KCND3, KCNE1, KCNE2, KCNE3, KCNE4, KCNF1, KCNG1, KCNG2, KCNG3, KCNG4, KCNH1, KCNH2, KCNH3, KCNH4,
KCNH5, KCNH6, KCNH7, KCNH8, KCNIP1, KCNIP2, KCNIP3, KCNIP4, KCNJ1, KCNJ10, KCNJ11, KCNJ12, KCNJ13, KCNJ14, KCNJ15, KCNJ16, KCNJ18, KCNJ2, KCNJ3, KCNJ4, KCNJ5, KCNJ6, KCNJ8, KCNJ9, KCNK1,
KCNK10, KCNK12, KCNK13, KCNK15, KCNK16, KCNK17, KCNK18, KCNK2, KCNK3, KCNK4, KCNK5, KCNK6, KCNK7, KCNK9, KCNMA1, KCNMB1, KCNMB2, KCNMB3, KCNMB4, KCNN1, KCNN2, KCNN3, KCNN4, KCNQ1, KCNQ2,
KCNQ3, KCNQ4, KCNQ5, KCNS1, KCNS2, KCNS3, KCNT1, KCNT2, KCNU1, KCNV1, KCNV2, KDELR1, KDELR2, KDELR3, KHSRP, KIF13A, KIF16B, KIF17, KIF18A, KIF20A, KIF5C, KLHL12, KLHL20, KPNA1, KPNA2,
KPNA3, KPNA4, KPNA5, KPNA6, KPNA7, KPNB1, LAPTM4A, LAPTM4B, LAPTM5, LASP1, LBP, LCA5, LCN1, LCN10, LCN12, LCN2, LCN8, LDLR, LETM1, LHFPL5, LIN7A, LIN7B, LIN7C, LMAN1, LMAN2,
LMBRD1, LPA, LRP2, LRPPRC, LRRC26, LRRC38, LRRC52, LRRC55, LRRC8A, LRRC8B, LRRC8C, LRRC8D, LRRC8E, LRSAM1, LSG1, LTF, LUZP4, LYST, LYVE1, M6PR, MACIR, MAGEL2, MAGOH, MAGOHB, MAGT1,
MAMDC4, MAP6, MB, MCFD2, MCM3AP, MCOLN1, MCOLN2, MCOLN3, MCU, MCUB, MCUR1, MELTF, MFSD1, MFSD12, MFSD2A, MFSD2B, MFSD8, MIA3, MICALL1, MICU1, MIP, MITD1, MMGT1, MOB4, MON2,
MPC1, MPC1L, MPC2, MPDU1, MPPE1, MREG, MRPL18, MRS2, MT-ATP6, MT-ATP8, MT-CO1, MT-CO2, MT-CYB, MT-ND1, MT-ND2, MT-ND3, MT-ND4, MT-ND4L, MT-ND5, MT-ND6, MTCH1, MTCH2, MTM1, MTTP, MTX1,
MTX2, MTX3, MVB12A, MVB12B, MVP, MX2, MYO10, MYO1D, MYO5A, MYO5B, MYO6, NACA, NACA2, NACAD, NALCN, NAPA, NAPB, NAPG, NASP, NAXE, NBAS, NCBP1, NCBP2, NCBP3, NDC1,
NDEL1, NDUFA1, NDUFA10, NDUFA11, NDUFA12, NDUFA13, NDUFA2, NDUFA3, NDUFA5, NDUFA6, NDUFA7, NDUFA8, NDUFA9, NDUFAB1, NDUFB1, NDUFB10, NDUFB11, NDUFB2, NDUFB3, NDUFB4, NDUFB5, NDUFB6, NDUFB7, NDUFB8, NDUFB9,
NDUFC1, NDUFC2, NDUFC2-KCTD14, NDUFS1, NDUFS2, NDUFS3, NDUFS4, NDUFS5, NDUFS6, NDUFS7, NDUFS8, NDUFV1, NDUFV2, NDUFV3, NECAP1, NECAP2, NIPA1, NIPA2, NIPAL1, NIPAL4, NKD2, NMD3, NOX1, NOX5, NPC1,
NPC1L1, NPC2, NPIPA1, NSF, NUP107, NUP133, NUP153, NUP155, NUP160, NUP188, NUP205, NUP210, NUP214, NUP35, NUP37, NUP42, NUP43, NUP50, NUP54, NUP58, NUP62, NUP62CL, NUP85, NUP88, NUP93,
NUP98, NUTF2, NXF1, NXF2, NXF2B, NXF3, NXT1, NXT2, OAZ1, OBP2A, OBP2B, OCA2, ORAI1, ORAI2, ORAI3, ORM1, ORM2, OSBP, OSBP2, OSBPL10, OSBPL11, OSBPL1A, OSBPL2, OSBPL3, OSBPL5,
OSBPL6, OSBPL7, OSBPL8, OSBPL9, OSCP1, OTOP1, OTOP2, P2RX1, P2RX2, P2RX3, P2RX4, P2RX5, P2RX6, P2RX7, PACC1, PAFAH1B1, PAM16, PANX1, PANX2, PANX3, PARP11, PCID2, PCTP, PDCD6IP, PDZD8,
PEA15, PEG10, PEX1, PEX10, PEX12, PEX13, PEX14, PEX2, PEX26, PEX5, PEX7, PGAP1, PHAX, PIEZO1, PIEZO2, PIK3R1, PIK3R2, PITPNA, PITPNB, PITPNC1, PITPNM1, PKD1L1, PKD1L2, PKD1L3, PKD2,
PKD2L1, PKD2L2, PKDCC, PLEKHA8, PLEKHF2, PLEKHM1, PLIN3, PLSCR1, PLSCR3, PLTP, PMP2, PNPT1, POLDIP3, POM121, POM121C, PPID, PRAF2, PREB, PRELID1, PRELID3A, PTGDS, PTPN23, QKI, RAB10, RAB11A,
RAB11B, RAB11FIP1, RAB11FIP2, RAB11FIP3, RAB11FIP4, RAB11FIP5, RAB13, RAB14, RAB15, RAB17, RAB18, RAB1A, RAB1B, RAB20, RAB21, RAB22A, RAB23, RAB24, RAB25, RAB26, RAB29, RAB2A, RAB2B, RAB33B, RAB34,
RAB35, RAB36, RAB37, RAB38, RAB39A, RAB39B, RAB3A, RAB3B, RAB3C, RAB3D, RAB3IL1, RAB3IP, RAB4A, RAB4B, RAB5A, RAB5B, RAB5C, RAB6A, RAB6B, RAB7A, RAB7B, RAB8A, RAB8B, RAB9A, RAB9B,
RABEP1, RABEP2, RABGAP1L, RABGEF1, RABIF, RACGAP1, RAE1, RALBP1, RAMP1, RAMP2, RAMP3, RAN, RANBP17, RANBP2, RANBP3, RANBP6, RANGRF, RBM22, RBM33, RBM8A, RBP1, RBP2, RBP3, RBP4, RBP5,
RBP7, RBSN, RCN3, RELCH, RFT1, RHAG, RHBDF1, RHBDF2, RHBG, RHCG, RHOB, RHOBTB3, RILP, RILPL1, RILPL2, RIMS1, RIMS3, RIMS4, RINL, RINT1, RLBP1, RNASEK, RP2, RPH3A, RRBP1,
RTN3, RUFY1, RYR1, RYR2, RYR3, S100A13, SAR1A, SAR1B, SARAF, SARNP, SCAMP1, SCAMP2, SCAMP3, SCAMP4, SCAMP5, SCARA5, SCFD1, SCFD2, SCG5, SCN10A, SCN11A, SCN1A, SCN1B, SCN2A, SCN2B,
SCN3A, SCN3B, SCN4A, SCN4B, SCN5A, SCN8A, SCN9A, SCNN1A, SCNN1B, SCNN1D, SCNN1G, SCP2, SCYL1, SDAD1, SDHA, SDHB, SDHC, SDHD, SEC13, SEC14L2, SEC14L3, SEC14L4, SEC16A, SEC16B, SEC22A,
SEC22B, SEC22C, SEC23A, SEC23B, SEC24A, SEC24B, SEC24C, SEC24D, SEC31A, SEC31B, SEC61A1, SEC61A2, SEC61B, SEC61G, SEC62, SEC63, SEH1L, SELENBP1, SELENOK, SENP2, SERP1, SERPINA5, SERPINA6, SFT2D1, SFT2D2,
SFT2D3, SFXN1, SFXN2, SFXN3, SFXN4, SFXN5, SIDT2, SIGMAR1, SIL1, SLC10A1, SLC10A2, SLC10A3, SLC10A4, SLC10A5, SLC10A6, SLC10A7, SLC11A1, SLC11A2, SLC12A1, SLC12A2, SLC12A3, SLC12A4, SLC12A5, SLC12A6, SLC12A7,
SLC12A8, SLC12A9, SLC13A1, SLC13A2, SLC13A3, SLC13A4, SLC13A5, SLC14A1, SLC14A2, SLC15A1, SLC15A2, SLC15A3, SLC15A4, SLC15A5, SLC16A1, SLC16A10, SLC16A13, SLC16A14, SLC16A2, SLC16A3, SLC16A4, SLC16A5, SLC16A6, SLC16A7, SLC16A8,
SLC16A9, SLC17A1, SLC17A2, SLC17A3, SLC17A4, SLC17A5, SLC17A6, SLC17A7, SLC17A8, SLC17A9, SLC18A1, SLC18A2, SLC18A3, SLC18B1, SLC19A1, SLC19A2, SLC19A3, SLC1A1, SLC1A2, SLC1A3, SLC1A4, SLC1A5, SLC1A6, SLC1A7, SLC20A1,
SLC20A2, SLC22A1, SLC22A10, SLC22A11, SLC22A12, SLC22A14, SLC22A15, SLC22A16, SLC22A17, SLC22A2, SLC22A23, SLC22A24, SLC22A25, SLC22A3, SLC22A31, SLC22A4, SLC22A5, SLC22A7, SLC22A8, SLC22A9, SLC23A1, SLC23A2, SLC24A1, SLC24A2, SLC24A3,
SLC24A4, SLC24A5, SLC25A1, SLC25A10, SLC25A11, SLC25A12, SLC25A13, SLC25A14, SLC25A15, SLC25A16, SLC25A17, SLC25A18, SLC25A19, SLC25A2, SLC25A20, SLC25A21, SLC25A22, SLC25A23, SLC25A24, SLC25A25, SLC25A26, SLC25A27, SLC25A28, SLC25A29, SLC25A3,
SLC25A30, SLC25A31, SLC25A32, SLC25A33, SLC25A34, SLC25A35, SLC25A36, SLC25A37, SLC25A38, SLC25A39, SLC25A4, SLC25A40, SLC25A41, SLC25A42, SLC25A43, SLC25A44, SLC25A45, SLC25A46, SLC25A47, SLC25A48, SLC25A5, SLC25A51, SLC25A52, SLC25A53, SLC25A6,
SLC26A1, SLC26A11, SLC26A2, SLC26A3, SLC26A4, SLC26A6, SLC26A7, SLC26A8, SLC27A1, SLC27A2, SLC27A3, SLC27A4, SLC27A5, SLC27A6, SLC28A1, SLC28A2, SLC28A3, SLC29A1, SLC29A2, SLC29A3, SLC29A4, SLC2A1, SLC2A10, SLC2A11, SLC2A12,
SLC2A13, SLC2A14, SLC2A2, SLC2A3, SLC2A4, SLC2A5, SLC2A6, SLC2A7, SLC2A8, SLC30A1, SLC30A10, SLC30A2, SLC30A3, SLC30A4, SLC30A5, SLC30A6, SLC30A7, SLC30A8, SLC30A9, SLC31A1, SLC31A2, SLC32A1, SLC33A1, SLC33A2, SLC34A1,
SLC34A2, SLC34A3, SLC35A1, SLC35A2, SLC35A3, SLC35A4, SLC35A5, SLC35B1, SLC35B2, SLC35B3, SLC35B4, SLC35C1, SLC35D1, SLC35D2, SLC35D3, SLC35D4, SLC35E1, SLC35F1, SLC35F2, SLC35F3, SLC35F4, SLC35F5, SLC35F6, SLC35H1, SLC36A1,
SLC36A2, SLC36A4, SLC37A1, SLC37A2, SLC37A3, SLC38A1, SLC38A10, SLC38A11, SLC38A2, SLC38A3, SLC38A4, SLC38A6, SLC38A7, SLC38A8, SLC38A9, SLC39A1, SLC39A10, SLC39A11, SLC39A12, SLC39A13, SLC39A14, SLC39A2, SLC39A3, SLC39A4, SLC39A5,
SLC39A6, SLC39A7, SLC39A8, SLC39A9, SLC3A1, SLC3A2, SLC40A1, SLC41A1, SLC41A2, SLC41A3, SLC43A1, SLC43A2, SLC43A3, SLC44A1, SLC44A2, SLC44A4, SLC44A5, SLC45A1, SLC45A2, SLC45A3, SLC45A4, SLC46A1, SLC46A2, SLC46A3, SLC47A1,
SLC47A2, SLC48A1, SLC49A3, SLC49A4, SLC4A1, SLC4A10, SLC4A11, SLC4A2, SLC4A3, SLC4A4, SLC4A5, SLC4A7, SLC4A8, SLC4A9, SLC50A1, SLC51A, SLC51B, SLC52A1, SLC52A2, SLC52A3, SLC5A1, SLC5A10, SLC5A11, SLC5A12, SLC5A2,
SLC5A3, SLC5A4, SLC5A5, SLC5A6, SLC5A7, SLC5A8, SLC5A9, SLC60A1, SLC60A2, SLC61A1, SLC66A1, SLC67A2, SLC6A1, SLC6A11, SLC6A12, SLC6A13, SLC6A14, SLC6A15, SLC6A16, SLC6A17, SLC6A18, SLC6A19, SLC6A2, SLC6A20, SLC6A3,
SLC6A4, SLC6A5, SLC6A6, SLC6A7, SLC6A8, SLC6A9, SLC71A1, SLC71A2, SLC75A1, SLC7A1, SLC7A10, SLC7A11, SLC7A13, SLC7A14, SLC7A2, SLC7A3, SLC7A4, SLC7A5, SLC7A6, SLC7A6OS, SLC7A7, SLC7A8, SLC7A9, SLC8A1, SLC8A2,
SLC8A3, SLC8B1, SLC9A1, SLC9A2, SLC9A3, SLC9A4, SLC9A5, SLC9A6, SLC9A7, SLC9A8, SLC9A9, SLC9B1, SLC9B2, SLC9C1, SLC9C2, SLC9D1, SLCO1A2, SLCO1B1, SLCO1B3, SLCO1C1, SLCO2A1, SLCO2B1, SLCO3A1, SLCO4A1, SLCO4C1,
SLCO5A1, SLCO6A1, SMDT1, SNAP23, SNAP29, SNAP91, SNF8, SNUPN, SNX1, SNX10, SNX11, SNX12, SNX13, SNX14, SNX15, SNX16, SNX17, SNX18, SNX19, SNX2, SNX20, SNX21, SNX22, SNX24, SNX25,
SNX27, SNX3, SNX30, SNX31, SNX32, SNX33, SNX4, SNX5, SNX6, SNX7, SNX8, SNX9, SORBS1, SORL1, SORT1, SPART, SPESP1-NOX5, SPIRE1, SPIRE2, SPNS1, SPNS2, SPNS3, SRSF1, SRSF3, SRSF7,
STAM, STAM2, STAR, STARD10, STARD3, STARD4, STARD5, STARD6, STAU2, STEAP2, STEAP3, STEAP4, STIM1, STIM2, STING1, STOML1, STRA6, STX10, STX11, STX12, STX16, STX17, STX18, STX19, STX1A,
STX1B, STX3, STX4, STX5, STX6, STX8, STXBP1, STXBP2, STXBP3, STXBP5, STXBP5L, SUPT6H, SURF4, SV2A, SV2B, SV2C, SVOP, SVOPL, SYNRG, SYS1, TAP1, TAP2, TBC1D17, TBC1D5, TCAF1,
TCAF2, TCIRG1, TCN1, TCN2, TESC, TEX2, TF, TFG, TGFBRAP1, THOC1, THOC2, THOC3, THOC5, THOC6, THOC7, TIMM10, TIMM10B, TIMM13, TIMM17A, TIMM17B, TIMM21, TIMM22, TIMM23, TIMM23B, TIMM29,
TIMM44, TIMM50, TIMM8A, TIMM8B, TIMM9, TIPE3, TMC1, TMC2, TMCC1, TMCO1, TMED1, TMED10, TMED2, TMED3, TMED4, TMED5, TMED7, TMED9, TMEM106B, TMEM109, TMEM115, TMEM163, TMEM165, TMEM175, TMEM37,
TMEM38A, TMEM38B, TMEM41B, TMEM63A, TMEM63B, TMEM63C, TMEM9, TMEM94, TMX1, TMX4, TNKS, TNPO1, TNPO2, TNPO3, TOM1, TOM1L1, TOM1L2, TOMM20, TOMM22, TOMM40, TOMM40L, TOMM5, TOMM6, TOMM7, TPCN1,
TPCN2, TPR, TRAK2, TRAM1, TRAM1L1, TRAM2, TRAPPC1, TRAPPC10, TRAPPC11, TRAPPC12, TRAPPC2, TRAPPC2B, TRAPPC2L, TRAPPC3, TRAPPC3L, TRAPPC4, TRAPPC5, TRAPPC6A, TRAPPC8, TRIAP1, TRIM27, TRIM3, TRIM72, TRPA1, TRPC1,
TRPC3, TRPC4, TRPC5, TRPC6, TRPC7, TRPM1, TRPM2, TRPM3, TRPM4, TRPM5, TRPM6, TRPM7, TRPM8, TRPV1, TRPV2, TRPV3, TRPV4, TRPV5, TRPV6, TSG101, TSPO, TSPO2, TTC19, TTC8, TTPA,
TTPAL, TTR, TTYH1, TTYH2, TTYH3, TUSC3, TXN, TXN2, TXNL1, TXNRD1, TXNRD3, UBAP1, UBE2O, UBL4A, UCP1, UCP2, UCP3, UNC119, UNC119B, UPF3A, UPF3B, UQCC4, UQCR10, UQCR11, UQCRB,
UQCRC1, UQCRC2, UQCRFS1, UQCRH, UQCRHL, UQCRQ, USE1, USO1, VAMP3, VAMP7, VAMP8, VCP, VDAC1, VDAC2, VDAC3, VIPAS39, VLDLR, VMP1, VPS13A, VPS13B, VPS13C, VPS13D, VPS16, VPS18, VPS25,
VPS26A, VPS26B, VPS28, VPS29, VPS33A, VPS33B, VPS35, VPS35L, VPS36, VPS37A, VPS37B, VPS37C, VPS37D, VPS39, VPS41, VPS45, VPS4A, VPS4B, VPS50, VPS51, VPS52, VPS53, VPS54, VPS8, VTA1,
VTI1A, VTI1B, WASHC1, WASHC2A, WASHC2C, WASHC3, WASHC4, WASHC5, XBP1, XK, XPO1, XPO4, XPO5, XPO6, XPO7, XPOT, YIF1A, YIF1B, YIPF5, YJEFN3, YKT6, ZACN, ZC3H11A, ZC3H3, ZDHHC5,
ZFAND6, ZFP36, ZFP36L1, ZFPL1, ZG16, ZMAT3, ZW10
